Set: hsa-miR-639
Species: Homo sapiens
Database: Enrichr library TargetScan microRNA 2017
Set type: predicted targets of a microRNA
Resource: http://www.targetscan.org/

Genes (538):
AAK1, ABCA4, ABCD4, ACAP2, ACVR1B, ADAM11, ADAM12, ADARB1, ADARB2, ADCY9, ADGRL1, AFAP1, AFDN, AFF1, AGAP2, AGPAT3, AHRR, AIPL1, AJAP1, ALCAM, ALPI, ANAPC2, ANK3, APOF, ARHGAP26,
ARHGAP35, ARHGEF37, ARHGEF38, ARPC4-TTLL3, ASB1, ATG2B, ATOH8, ATP1A2, ATP1B4, ATP5MF-PTCD1, ATP6V0A2, ATP8A2, ATXN1, BAIAP2L2, BARHL2, BCL7A, BKGD, BRD7, BRI3, BTBD9, BTN2A2, BUD13, BUD31, C11orf87, C15orf62,
C16orf54, C16orf82, C1orf115, C1orf21, C1QTNF8, CABLES2, CACNA1B, CACNA1D, CACNA1H, CACNG7, CACNG8, CANT1, CAPN11, CAT, CATSPERZ, CBFA2T3, CBX5, CCAR2, CCBE1, CCDC127, CCDC169-SOHLH2, CCDC85C, CCM2L, CCND1, CCNG2,
CCNJL, CCNO, CCR1, CD1D, CD247, CD2BP2, CDHR1, CDK2AP2, CDKN1A, CELSR2, CENPM, CFAP184, CFAP61, CFLAR, CHD5, CHMP4B, CHRNB2, CHST1, CHST10, CHST15, CISD3, CLASP1, CLASP2, CLDN22, CNGB1,
CNIH3, CNN1, CNOT4, CNOT7, CNPY1, CNTNAP3B, COG4, CPSF7, CRAMP1, CREBRF, CRLS1, CSMD1, CSNK1G1, CTDSPL2, CTNS, CTR9, CTRC, CXCL16, CYBA, CYP11B2, DAGLB, DCAF4L1, DCUN1D4, DDHD1, DENND11,
DEXI, DGKE, DHRS3, DHTKD1, DLG2, DNAJC18, DR1, DTWD1, DUSP26, DYNLL2, EBF4, EDA, EDAR, EHD1, EIF2AK1, ELF4, ELMO1, ENGASE, ENOSF1, EPB41L2, EPB41L5, ERN1, EVC, EVI5, EYA3,
FADS1, FAM167A, FAM181B, FAM20B, FAM219A, FAM3A, FBXL7, FBXO24, FGF14, FGF6, FGFBP1, FOXC1, FOXD1, FOXK1, FOXRED2, FRZB, FZD1, FZD10, FZD8, GABRA5, GALNT2, GAS7, GATAD2A, GOLGA3, GPR180,
GPR61, GRAMD2B, GREM2, GRK3, GSE1, GTF2F2, GUCY2C, H6PD, HADH, HDAC11, HOOK1, HOXB4, HPS4, HPSE, ICOSLG, IFITM10, IGFN1, IGSF9B, IL11, IL15RA, IL1R1, IL1RN, ILF3, IMMT, IMPG1,
INAVA, INCENP, ING5, INSIG1, IRX1, ISCA1, ITGAM, ITPRIP, ITPRIPL2, JAKMIP3, JAM3, KANSL1, KAT7, KATNB1, KCNA7, KCNAB1, KCND1, KCNJ16, KCNN3, KHK, KIAA1328, KIAA1549, KIF1C, KIFC3, KLK6,
KSR2, LARGE1, LHX6, LIMS3, LIMS4, LINC01588, LMO3, LMO4, LMTK1, LMTK2, LONRF2, LPGAT1, LRATD2, LRFN1, LRRTM4, LSAMP, LSS, LYSMD4, LZTR1, MAFG, MAFK, MAGED4, MAGED4B, MAP4, MAP7D3,
MARCHF3, MARK2, MARK4, MARVELD3, MASP2, MBLAC1, MCTP2, METTL21A, MGLL, MIDN, MIR1915HG, MKX, MLLT1, MMAB, MN1, MPPED2, MRPL23, MRPS16, MS4A6A, MSI1, MUC6, MYO7A, NAA38, NACC2, NAT16,
NCOA5, NDE1, NDP, NDRG4, NDUFA10, NF2, NFIA, NFRKB, NFYA, NGB, NHERF1, NIPAL3, NKX2-3, NKX3-2, NLGN2, NLGN4X, NMT1, NOL6, NR3C1, NRGN, NRP1, NXPE3, ODR4, OLIG1, OPA1,
OPA3, OR56A1, ORAI2, OSBPL7, PAFAH1B1, PAFAH2, PAG1, PARK7, PBX1, PBX3, PCDHB16, PDLIM2, PDSS2, PEX14, PGBD5, PHKG2, PHLDB2, PHOSPHO1, PI4KA, PICK1, PIP4K2A, PKNOX1, PKP2, PLCB3, PLEC,
PLEKHB2, PLEKHF1, PLXNA1, PLXNA2, PNLDC1, PNMA5, POLR1A, POU2F2, PPARA, PPCDC, PRDM7, PRKCB, PRND, PRRG1, PSAPL1, PSEN1, PTCD1, PTDSS2, PTGR3, PTK2, PTPRC, PTPRJ, QKI, QPCTL, RAB11FIP1,
RAB15, RAB3GAP1, RALGAPA2, RARA, RASSF1, RBM19, RER1, RERE, RFLNB, RFX1, RGS11, RGS12, RIC3, RIOK2, RNASE1, RNASE13, ROR2, RPA4, RRN3, RRP1B, RTN3, RUSC1-AS1, S100A3, S1PR5, SAMTOR,
SCARA5, SCML4, SEC14L2, SEL1L, SEMA4C, SEMA6B, SEMA7A, SEPTIN6, SFMBT1, SFMBT2, SFT2D3, SGTA, SH2D6, SH2D7, SH3TC2, SHB, SHC3, SHE, SHISA9, SHROOM2, SIAE, SIM2, SIRPA, SIX1, SLC11A1,
SLC18A3, SLC1A4, SLC22A23, SLC22A3, SLC25A25, SLC28A2, SLC33A1, SLC35F5, SLC37A2, SLC38A12, SLC39A13, SLC6A3, SLC9A2, SLFN5, SMAD3, SMAD7, SMPD3, SMS, SNED1, SNTB2, SNX18, SOCS3, SOHLH2, SOX11, SOX2,
SOX3, SOX9, SP140, SPACA3, SPEG, SPMIP4, SPOCK2, SPRY4, SPTBN1, SRF, SRL, ST8SIA2, STAMBP, STAT5B, STK40, STX16, SUMF1, SV2B, SVOP, SWAP70, SYAP1, SYNCRIP, SYT6, SYT7, TAB2,
TADA2B, TAFA5, TBC1D12, TBL1X, TBR1, TCF19, TCF7L1, TEC, TEP1, TFCP2L1, TFDP2, TGFB1I1, THEMIS, THRB, TKTL1, TMEM200B, TMEM229B, TMEM52B, TMEM86B, TMOD1, TNFAIP3, TNFRSF1B, TNFRSF9, TNS1, TOMM40,
TOR4A, TP53INP1, TP63, TP73, TRAF3IP3, TRAF5, TRARG1, TRIM7, TSSK1B, TTLL3, TTYH2, UBE2I, UBE4B, UBIAD1, UBN1, UCK1, ULK1, UMPS, UNC13D, UNC5CL, URB1, USP5, UVSSA, VAPB, VAT1,
VCF2, VCX, VCX3A, VCX3B, VDR, VIPR1, VMA22, VPS53, VSIR, WDR45, WDR45B, WDTC1, WIPF3, WNK3, WNT3, YEATS2, YPEL2, YPEL4, ZBTB7B, ZCCHC14, ZCCHC17, ZFHX3, ZFP41, ZFR2, ZFYVE27,
ZIC2, ZMAT3, ZMIZ1, ZNF208, ZNF395, ZNF467, ZNF480, ZNF503, ZNF532, ZNF578, ZNF764, ZNF776, ZNRF1
